# PGAM1

Organism: Homo sapiens
Source: miEAA, NPInter mature

microRNAs (40):
hsa-miR-149-3p, hsa-miR-376c-3p, hsa-miR-1184, hsa-miR-186-3p, hsa-miR-578, hsa-miR-361-3p, hsa-miR-324-3p, hsa-miR-135b-3p, hsa-miR-1323, hsa-miR-187-3p, hsa-miR-1273c, hsa-miR-192-3p, hsa-miR-217-5p, hsa-miR-1205, hsa-miR-96-5p, hsa-miR-576-3p, hsa-miR-2355-5p, hsa-miR-3138, hsa-miR-1301-3p, hsa-miR-93-3p, hsa-miR-340-3p, hsa-miR-4252, hsa-miR-4305, hsa-miR-27a-3p, hsa-miR-592,
hsa-miR-2115-3p, hsa-miR-615-3p, hsa-miR-593-3p, hsa-miR-148a-3p, hsa-miR-589-3p, hsa-miR-135a-5p, hsa-miR-1233-3p, hsa-miR-376b-3p, hsa-miR-548o-3p, hsa-miR-4302, hsa-miR-193b-3p, hsa-miR-376a-3p, hsa-miR-493-3p, hsa-miR-505-3p, hsa-miR-331-3p
